progesterone secretion (GO:0042701)
Mus musculus, miEAA, GO Annotations indirect mature

microRNAs (6):
- mmu-miR-19a-3p
- mmu-miR-31-5p
- mmu-miR-1264-3p
- mmu-miR-184-3p
- mmu-miR-30a-5p
- mmu-miR-503-5p
